Organism: Rattus norvegicus
Source: Alliance of Genome Resources disease annotations
Evidence codes: IEA electronic annotation

Associated genes (1):
- Litaf (lipopolysaccharide-induced TNF factor): implicated via orthology, IEA based on LITAF (Hsa), Litaf (Mmu)

Disease: Charcot-Marie-Tooth disease type 1C
A Charcot-Marie-Tooth disease type 1 that has material basis in heterozygous mutation in the LITAF gene on chromosome 16p13.
Identifier: DOID:0110151
Synonyms: Charcot-Marie-Tooth disease, demyelinating, type 1C; CHARCOT-MARIE-TOOTH DISEASE, TYPE IC; Charcot-Marie-Tooth neuropathy, type 1C; CMT1C; CMT, slow nerve conduction type C; hereditary motor and sensory neuropathy type 1C
Parent terms: is a Charcot-Marie-Tooth disease type 1; is a autosomal dominant disease
